# Abnormal Embryonic Erythrocyte Morphology MP:0004230

Organism: Mus musculus
Source: Enrichr library MGI Mammalian Phenotype Level 4 2024
Set type: genes associated with a phenotype
Resource: http://www.informatics.jax.org/

Genes (11):
- Tmod1 (tropomodulin 1)
- Tfrc (transferrin receptor)
- Epor (erythropoietin receptor)
- Gfi1b (growth factor independent 1B)
- Flt1 (FMS-like tyrosine kinase 1)
- F3 (coagulation factor III, tissue factor)
- Ddrgk1 (DDRGK domain containing 1)
- Fosl1 (fos-like antigen 1)
- Ebp (EBP cholestenol delta-isomerase)
- Klf1 (Kruppel-like transcription factor 1 (erythroid))
- Rnh1 (ribonuclease/angiogenin inhibitor 1)
